PMC7843016-pone.0246106.s007.docx-1-Ani Up Met Down
Homo sapiens, Enrichr library Rummagene signatures

Study: PMC7843016
Set type: gene sets mined from supplementary tables of open-access papers
Resource: https://rummagene.com/

Labelled up (26):
CHML EXOG FZD1 INHBA ITGB3 JMJD4 KCTD2 LLGL1 MAFG MAGEA10 MAGEA11 MAGEA3 MAGEA4 MAGEA6 MAGEA8 MAGEA9 MAGEA9B MYOZ1 NEDD9 RHO SIPA1L3 TMEM260 TTLL5 URM1 VIPR2
VPS39
